Gene set: PMC7590591 F7
Species: Homo sapiens
Database: Enrichr library PFOCR Pathways 2023
Study: PMC7590591
Set type: genes read from a pathway figure of a published paper
Resource: https://pfocr.wikipathways.org/

Genes (10):
BAX CCND1 CCNE1 CDK2 CDK4 CDK6 GSK3B MDM2 MMP9 MTOR
